regulation of DNA binding (GO:0051101)
Caenorhabditis elegans, WormEnrichr library GO Biological Process 2018

Set type: genes annotated to a Gene Ontology biological process

Genes (9):
- dot-1.1 (Histone-lysine N-methyltransferase, H3 lysine-79 specific)
- dot-1.5 (Histone-lysine N-methyltransferase, H3 lysine-79 specific)
- ddl-1 (WASH complex subunit homolog 3)
- D1053.2 (Histone-lysine N-methyltransferase, H3 lysine-79 specific)
- wapl-1 (WAPL domain-containing protein;Wings apart-like protein homolog 1)
- dot-1.3 (Histone-lysine N-methyltransferase, H3 lysine-79 specific)
- dot-1.4 (Histone-lysine N-methyltransferase, H3 lysine-79 specific)
- ddl-2 (WASH complex subunit homolog 1)
- dot-1.2 (Histone-lysine N-methyltransferase, H3 lysine-79 specific)
